# PCMTD1

Organism: Homo sapiens
Source: miEAA, NPInter mature

microRNAs (36):
- hsa-miR-106a-3p
- hsa-miR-106b-3p
- hsa-miR-129-5p
- hsa-miR-153-3p
- hsa-miR-17-3p
- hsa-miR-1909-3p
- hsa-miR-1976
- hsa-miR-205-3p
- hsa-miR-20a-3p
- hsa-miR-20b-3p
- hsa-miR-219a-5p
- hsa-miR-302a-3p
- hsa-miR-302b-3p
- hsa-miR-302d-3p
- hsa-miR-302e
- hsa-miR-3167
- hsa-miR-34c-3p
- hsa-miR-372-3p
- hsa-miR-373-3p
- hsa-miR-377-3p
- hsa-miR-505-3p
- hsa-miR-519d-3p
- hsa-miR-520a-5p
- hsa-miR-520b-3p
- hsa-miR-520c-3p
- hsa-miR-520d-5p
- hsa-miR-520e-3p
- hsa-miR-520f-3p
- hsa-miR-526b-3p
- hsa-miR-548x-3p
- hsa-miR-577
- hsa-miR-646
- hsa-miR-708-3p
- hsa-miR-876-5p
- hsa-miR-92a-1-5p
- hsa-miR-93-3p
